# arginine-tRNA ligase activity

Organism: Arabidopsis thaliana
Source: Gene Ontology annotations
Aspect: molecular function
Evidence codes: IBA biological aspect of ancestor; IEA electronic annotation

Catalysis of the reaction: ATP + L-arginine + tRNA(Arg) = AMP + diphosphate + L-arginyl-tRNA(Arg).

Genes annotated directly (2):
- emb1027 (Arginyl-tRNA synthetase, class Ic): enables, IEA; IBA
- AT1G66530 (Arginyl-tRNA synthetase, class Ic): enables, IEA; IBA

Identifier: GO:0004814
Synonyms: arginyl-tRNA synthetase activity
Parent terms: is a aminoacyl-tRNA ligase activity
